PEG3 (paternally expressed 3)
Homo sapiens, ChEA3 tissue library, skin

Content: genes co-expressed with the factor in samples of this tissue

Co-expressed genes (300):
MTURN, NFIB, ITGA9, OGN, DEFA1B, HIPK3, ZIM2, PPM1L, LIFR, SVIL, ITM2A, DCLK1, DMD, COL21A1, DEFA3, C14orf180, ALAS2, KRT28, MPO, NPNT, RMND5A, NCOA2, MAP3K1, KRT74, AVPR1A,
FGFR2, NFIA, SPTBN1, MEF2C, GAB1, TC2N, ANGPTL1, SELENOP, SH3BGRL2, PANK3, NEBL, DEPTOR, CA3, SMARCA2, TIAM1, SPRY1, DOCK9, RP11-107K17.2, CSRNP3, PGAP1, ROBO2, FAM135A, ADAMTS9, BRAF, TMEM100,
HOOK3, SGCG, TPRG1, HLF, HBG2, PJA2, BCL2, C4BPAP2, AFF1, GAN, SESN3, PCK1, ZBTB10, RETREG1, EPS15, GRHL2, DEFA4, BRWD3, IL33, MED13, ATAD2B, FEM1B, PLIN1, APPL1, ABLIM1,
KL, ZC3H6, AFTPH, OSBPL8, TMEM132C, SLC40A1, ECM2, ZNF711, ATP7A, FAM13C, SORBS1, PARM1, CDON, CTBP2P2, LGALS12, PNLIP, SPOPL, THSD7A, EXOC6B, PTGER3, TJP1, BCL11B, MAP3K2, PCDH20, LVRN,
HIPK1, TGFBR3, ARL5A, KMT2E, WDFY3, RALGAPA1, TET2, RORA, ABCA8, PPARGC1A, ZNF704, CNOT6L, ETV3, CPE, KIF21A, DLG2, COL14A1, SH3D19, KIF13A, LYVE1, NAB1, PLEKHA1, BAZ2B, ZNRF2, FBXW7,
JMY, TNFRSF19, FOXO1, TET3, AC104389.2, PDCD4, HBA1, MCC, AXIN2, CLCN3, MPP7, MRTFB, GRIP1, SYNM, KCTD12, RETN, TRIL, GGTA1P, PLEKHG1, RELCH, SASH1, UBR3, UBN2, CASQ2, L3MBTL4,
UCP1, MS4A3, FHIP1A, TMEM65, PCMTD1, RNF180, PCF11, TMEM106B, AUTS2, DSG1, SHISA6, CLEC2A, ZC3H11A, ARHGEF12, PUM2, CPEB2, PCDHB4, MYL11, DAAM1, TMEM168, AADACL2, HOOK1, VPS36, CLIP1, GALNT1,
MBNL3, HOMER2, LRRC8B, PREX2, ANK2, RPL22, LONRF1, PIK3C2G, SETBP1, TAF1, NIPAL1, PNRC1, CCDC6, NTRK2, YPEL2, GPD1L, BCL11A, ARAP2, NUDT19P3, ID4, NHLRC2, NMNAT3, ROBO1, ASXL3, SCEL,
LRATD1, YTHDC1, CLCN4, PPM1A, PELI2, ARHGAP12, SLC19A2, CTNNA3, HEATR5B, CUL3, SLC16A10, ZKSCAN1, ARHGAP5, LRRC1, ATF7IP, MIER3, CYP4X1, CYP39A1, TANC1, KDM7A, RP5-1121H13.1, DLK1, NEURL1B, PDZD2, ARHGAP42,
CNTN4, P2RY1, CLINT1, ATP11B, PALMD, KRT77, SLC22A3, SP3, ANGPTL8, MBTD1, GATM, UBE4B, EBF1, RAP2A, RP11-452N17.1, TCF4, RAPGEF4, P2RY14, PLEKHF2, CLDN8, PROS1, TULP4, EIF4E3, SIAH1, MFAP3L,
OTUD7A, MYLIP, DSC3, ATP13A4, ADGRL3, ZBTB33, ACACB, TGFB3, SMAD5, SMAD4, DICER1, DKK2, CD1A, NR3C2, REST, GPAM, PPP4R3A, GPBP1L1, CLPX, ENDOU, SOX6, IPMK, SPON1, ITPRID2, SOS2,
SLMAP, PREPL, RERGL, WNT16, ITM2B, POLR2M, RAB6A, FBXL3, MAF, CCSER2, MYO9A, PIK3C2B, CALCRL, MYO6, PPM1B, CPEB3, FOSL2, MXI1, CD36, RP11-549B18.3, RAPGEF5, ASXL2, CD2AP, DDI2, IRF2BP2
